KLF13 (KLF transcription factor 13)
Homo sapiens, ChEA3 tissue library, fibroblast

Content: genes co-expressed with the factor in samples of this tissue

Co-expressed genes (300):
TATDN2, PRRC2B, PPTC7, RPL38P3, RP11-585K6.2, RP11-742D12.1, KIRREL1, SLC35A2, MAPKAPK2, MMP14, CYTH3, RP11-311D14.1, AC096649.1, RP11-302F12.1, NT5DC2, RPL32P28, MEF2D, MPRIP, PDGFRB, ATP8B2, PLEKHM2, PLXNA1, MBD1, CDC42BPB, CTD-2272G21.2,
TIMP2, BAAT, SKI, WDTC1, DAB2IP, WDR1, RAB11FIP5, DLST, RPS18P1, SH3PXD2B, ABL1, LTAP1, RASA3, RAPGEF1, POLB, DUSP22, CEP170B, RP11-108K3.5, GNB1, NIN, NIBAN2, LAMP1, CTDSP2, LRP1, ZBTB47,
MGAT4B, COL6A2, ESYT2, PLXND1, KANK2, ANXA11, CNOT12, DIRAS1, TNS1, PPP1R9B, CIC, MMP2, MRC2, RP11-255I10.1, TMEM250, DENND5A, TMEM54, WDR81, ABR, SRF, CLIP2, GNA11, ARHGEF11, RPL23AP91, ATXN7L3,
ERF, ARHGEF1, RP11-159H10.1, SNX9, FURIN, IQSEC1, ADGRA2, BCL9L, RPL12P26, RAB11FIP3, ARHGEF40, RPS20P4, RIC8A, PRRX1, NFE2L1, EVC, OSBPL5, PKD1, SELENON, TNRC18, RP11-466F5.3, SYDE1, AC004461.4, MAP4K4, AEBP1,
MLLT1, BLTP2, UBXN6, ARHGAP35, ZBTB7B, TBC1D2B, AP2A1, CTSZ, SBNO2, TRIM8, SRC, PTK7, CTDSP1, TTC7A, COL6A3, WDR82, BCL2L2, LRP10, CD81, COL6A1, FKBP10, MYO9B, TRAF7, KIF13A, EHBP1L1,
YAP1, ANO6, PACS1, SH3BP5L, ABCA2, FAM168B, UNC5B, ST3GAL4, KHNYN, ADAMTS2, AKT1, LAMB2, PPP1R18, MYO1D, GRHPR, NDST1, WIZ, RP5-828K20.1, RP11-553E24.1, DNAJB2, PPP1R2B, MTSS2, NOTCH2, RAB35, BAG6,
KLF16, RXRA, PEA15, SNX33, CHST3, ADD1, ARHGAP23, GPR107, USF2, ABHD2, VPS37C, ZSWIM8, TLN1, RP11-958N24.1, RGP1, CSRNP2, PIEZO1, APP, MLLT6, EMP1, TAOK2, EMILIN1, ULK1, MAP7D1, SAP25,
TBC1D9B, NUCB1, ANXA6, CLSTN1, ERGIC1, EXOC7, AL022237.3, ATRN, LIMK1, BPNT2, RPL32P33, WNT5B, PPP6R1, MYO1E, SAMD4B, HDAC7, CENPB, NELFB, ZHX3, HDAC5, RPL22P11, NFIX, FAM168A, H6PD, SNX12,
ITPR3, SETD7, LTBP2, VASN, DVL1, ZMIZ1, TEKTIP1, HGH1, CD99L2, CNTROB, FBLN2, TBC1D16, PLXNB2, STAT6, ADCY3, MARK4, PPIAP15, PLEC, ATP2A2, PALM2AKAP2, ARHGEF2, GRINA, UBTF, MEGF8, RARA,
PHC2, HTRA1, MAN2B1, ZC3H7B, PPP6R2, TFE3, MYOF, RP5-1097F14.1, PTPA, AHNAK, FSCN1, NSMF, HSPG2, TNFSF13, NDRG1, VAV2, CHPF2, FXR2, RP11-1212A22.1, UPF1, FAM20C, RP11-306I1.1, YKT6, WIPF1, INF2,
THBS2, ISY1-RAB43, IRAK1, PEX5, TLE5, AC092570.3, COL16A1, PCDHGA12, TMEM127, CDAN1, MINK1, CSNK1G2, DDX6P2, SEC16A, LZTS2, AP2A2, ANKRD52, CREB3L2, NCOR2, TRAM2, PKN1, RPL36AP21, SCARF2, FBRS, ARHGEF10L,
PCDHGC3, NUMA1, TMEM119, RPS6KA2, ZBTB4, CTDNEP1, GNS, RP11-328L11.1, SZRD1, UBE3C, METRNL, ZNF358, KCTD11, APH1A, ZMYM4, MEIS3, PIP5K1C, GNA12, SNX19, PKD1P1, TRAK1, PTPN21, SEC61A1, CERK, CDC42EP1
